# Isolated Gonadotropin Deficiency

Organism: Homo sapiens
Source: Harmonizome dataset DisGeNET Gene-Disease Associations
Set type: disease
Association: gene-disease associations curated from genetic association studies
Measurement: genetic association by data aggregation from genome-wide association and other genetic association studies

Genes (8):
CSHL1, GHRH, GNRH1, GNRHR, KISS1, KISS1R, NR5A1, TACR3

Link: https://www.disgenet.org/browser/0/1/0/C0271577
